Organism: Homo sapiens
Source: Harmonizome dataset GO Molecular Function Annotations 2015
Set type: molecular function

Genes (7):
- CYB5R4 (cytochrome b5 reductase 4)
- MTRR (5-methyltetrahydrofolate-homocysteine methyltransferase reductase)
- NDOR1 (NADPH dependent diflavin oxidoreductase 1)
- NOS1 (nitric oxide synthase 1)
- NOS2 (nitric oxide synthase 2)
- NOS3 (nitric oxide synthase 3)
- POR (cytochrome p450 oxidoreductase)

Set: nadph-hemoprotein reductase activity
Catalysis of the reaction: NADPH + H+ + n oxidized hemoprotein = NADP+ + n reduced hemoprotein. (Gene Ontology, GO_0003958)
Link: http://amigo.geneontology.org/amigo/term/GO:0003958
